Organism: Schizosaccharomyces pombe
Source: Gene Ontology annotations
Aspect: biological process
Evidence codes: IC inferred by curator; IGI genetic interaction

Genes annotated directly (2):
- pim1 (RCC1 family Ran GEF): involved in, IGI with spi1 PMID:8887664
- sbp1 (Ran GTPase-binding protein Sbp1): involved in, IC PMID:9504913

GO term: Ran protein signal transduction
An intracellular signaling cassette in which a small monomeric GTPase of the Ran subfamily relays a signal.
Identifier: GO:0031291
Parent terms: is a small GTPase-mediated signal transduction
